small protein activating enzyme binding
Homo sapiens, miEAA, miRPathDB GO Molecular function mature

microRNAs (1):
hsa-miR-203a-3p
